# GDP-fucose import into Golgi lumen

Organism: Xenopus tropicalis
Source: Gene Ontology annotations
Aspect: biological process
Evidence codes: IBA biological aspect of ancestor

The directed movement of GDP-fucose into the Golgi lumen. GDP-fucose is a substance composed of fucose in glycosidic linkage with guanosine diphosphate.

Genes annotated directly (1):
- slc35c1 (solute carrier family 35 member C1): involved in, IBA

Identifier: GO:0036085
Synonyms: GDP-fucose import into Golgi; GDP-fucose transport across Golgi membrane; GDP-fucose transport into Golgi lumen
Parent terms: is a GDP-fucose transmembrane transport; is a cytosol to Golgi apparatus transport
